lysosomal lumen pH elevation
Sus scrofa, Gene Ontology annotations

Any process that increases the pH of the lysosomal lumen, corresponding to a decrease in hydrogen ion concentration.

Identifier: GO:0035752
Synonyms: lysosome pH elevation
Parent terms: is a intracellular pH elevation
Aspect: biological process
Evidence codes: IBA biological aspect of ancestor; IEA electronic annotation; ISS sequence or structural similarity

Genes annotated directly (5):
- CLN3 (CLN3 lysosomal/endosomal transmembrane protein, battenin): involved in, IBA; IEA
- OCA2 (OCA2 melanosomal transmembrane protein): involved in, IEA; ISS
- SLC45A2 (solute carrier family 45 member 2): involved in, IEA; ISS
- SLC7A11 (solute carrier family 7 member 11): involved in, IEA
- TMEM175 (transmembrane protein 175): involved in, IEA
